postsynapse (GO:0098794)
Mus musculus, miEAA, GO Annotations indirect mature

microRNAs (259):
mmu-let-7a-5p, mmu-let-7b-5p, mmu-let-7c-5p, mmu-let-7d-5p, mmu-let-7e-5p, mmu-let-7f-5p, mmu-let-7g-5p, mmu-let-7i-5p, mmu-miR-105, mmu-miR-106a-5p, mmu-miR-1187, mmu-miR-1191a, mmu-miR-1192, mmu-miR-1195, mmu-miR-1198-5p, mmu-miR-1199-5p, mmu-miR-122-5p, mmu-miR-124-3p, mmu-miR-124-5p, mmu-miR-125a-5p, mmu-miR-125b-5p, mmu-miR-1264-3p, mmu-miR-128-3p, mmu-miR-129-1-3p, mmu-miR-129-2-3p,
mmu-miR-129-5p, mmu-miR-1306-5p, mmu-miR-132-3p, mmu-miR-133a-3p, mmu-miR-135a-5p, mmu-miR-136-5p, mmu-miR-143-3p, mmu-miR-144-3p, mmu-miR-146a-5p, mmu-miR-148a-3p, mmu-miR-148b-3p, mmu-miR-149-5p, mmu-miR-150-5p, mmu-miR-152-3p, mmu-miR-155-3p, mmu-miR-155-5p, mmu-miR-15a-5p, mmu-miR-16-5p, mmu-miR-17-5p, mmu-miR-181a-5p, mmu-miR-181b-5p, mmu-miR-181c-5p, mmu-miR-181d-5p, mmu-miR-182-3p, mmu-miR-182-5p,
mmu-miR-1839-3p, mmu-miR-185-5p, mmu-miR-186-5p, mmu-miR-188-5p, mmu-miR-1896, mmu-miR-1897-5p, mmu-miR-18a-5p, mmu-miR-18b-5p, mmu-miR-1902, mmu-miR-1903, mmu-miR-1905, mmu-miR-190a-5p, mmu-miR-1912-3p, mmu-miR-192-5p, mmu-miR-1927, mmu-miR-1931, mmu-miR-1942, mmu-miR-1955-3p, mmu-miR-1958, mmu-miR-1961, mmu-miR-1964-5p, mmu-miR-1969, mmu-miR-1971, mmu-miR-1981-5p, mmu-miR-1983,
mmu-miR-199a-3p, mmu-miR-19a-3p, mmu-miR-19b-3p, mmu-miR-1a-3p, mmu-miR-1b-5p, mmu-miR-200b-3p, mmu-miR-200c-3p, mmu-miR-202-3p, mmu-miR-204-5p, mmu-miR-206-3p, mmu-miR-207, mmu-miR-20a-5p, mmu-miR-211-5p, mmu-miR-212-3p, mmu-miR-2136, mmu-miR-215-5p, mmu-miR-216a-5p, mmu-miR-216b-5p, mmu-miR-218-5p, mmu-miR-21a-5p, mmu-miR-223-3p, mmu-miR-24-3p, mmu-miR-25-3p, mmu-miR-26a-5p, mmu-miR-290a-3p,
mmu-miR-290a-5p, mmu-miR-291a-3p, mmu-miR-292a-3p, mmu-miR-292a-5p, mmu-miR-294-3p, mmu-miR-295-3p, mmu-miR-297a-5p, mmu-miR-297b-3p, mmu-miR-297b-5p, mmu-miR-297c-5p, mmu-miR-301b-3p, mmu-miR-302a-3p, mmu-miR-302b-3p, mmu-miR-302d-3p, mmu-miR-3064-5p, mmu-miR-3065-5p, mmu-miR-3071-5p, mmu-miR-3078-5p, mmu-miR-3082-5p, mmu-miR-3085-3p, mmu-miR-3087-3p, mmu-miR-3089-5p, mmu-miR-3092-3p, mmu-miR-3097-3p, mmu-miR-3097-5p,
mmu-miR-30a-5p, mmu-miR-30b-5p, mmu-miR-30c-5p, mmu-miR-30d-5p, mmu-miR-30e-5p, mmu-miR-31-5p, mmu-miR-3110-5p, mmu-miR-3113-5p, mmu-miR-32-5p, mmu-miR-320-3p, mmu-miR-324-3p, mmu-miR-327, mmu-miR-329-3p, mmu-miR-33-5p, mmu-miR-335-3p, mmu-miR-339-5p, mmu-miR-340-5p, mmu-miR-342-3p, mmu-miR-343, mmu-miR-344d-3p, mmu-miR-344e-3p, mmu-miR-3470b, mmu-miR-3473a, mmu-miR-3473c, mmu-miR-3473d,
mmu-miR-34a-5p, mmu-miR-34b-5p, mmu-miR-361-5p, mmu-miR-362-3p, mmu-miR-362-5p, mmu-miR-363-3p, mmu-miR-363-5p, mmu-miR-367-3p, mmu-miR-369-3p, mmu-miR-374b-5p, mmu-miR-375-3p, mmu-miR-376c-3p, mmu-miR-377-3p, mmu-miR-378a-3p, mmu-miR-383-5p, mmu-miR-384-5p, mmu-miR-3964, mmu-miR-410-3p, mmu-miR-412-3p, mmu-miR-425-5p, mmu-miR-429-3p, mmu-miR-452-5p, mmu-miR-466a-3p, mmu-miR-466a-5p, mmu-miR-466b-3p,
mmu-miR-466c-3p, mmu-miR-466d-3p, mmu-miR-466d-5p, mmu-miR-466e-3p, mmu-miR-466e-5p, mmu-miR-466f-3p, mmu-miR-466i-3p, mmu-miR-466i-5p, mmu-miR-466k, mmu-miR-466l-3p, mmu-miR-466l-5p, mmu-miR-466m-3p, mmu-miR-466n-3p, mmu-miR-466o-3p, mmu-miR-466p-3p, mmu-miR-466p-5p, mmu-miR-466q, mmu-miR-467a-5p, mmu-miR-467f, mmu-miR-467g, mmu-miR-484, mmu-miR-495-3p, mmu-miR-499-5p, mmu-miR-5101, mmu-miR-5104,
mmu-miR-511-3p, mmu-miR-5112, mmu-miR-5114, mmu-miR-5123, mmu-miR-5125, mmu-miR-5127, mmu-miR-5135, mmu-miR-539-5p, mmu-miR-541-5p, mmu-miR-543-3p, mmu-miR-544-5p, mmu-miR-568, mmu-miR-590-5p, mmu-miR-653-5p, mmu-miR-667-3p, mmu-miR-669a-3-3p, mmu-miR-669a-3p, mmu-miR-669a-5p, mmu-miR-669b-5p, mmu-miR-669c-3p, mmu-miR-669f-3p, mmu-miR-669f-5p, mmu-miR-669l-5p, mmu-miR-669m-3p, mmu-miR-669o-3p,
mmu-miR-669p-5p, mmu-miR-674-5p, mmu-miR-677-5p, mmu-miR-679-3p, mmu-miR-692, mmu-miR-694, mmu-miR-696, mmu-miR-706, mmu-miR-712-5p, mmu-miR-717, mmu-miR-741-3p, mmu-miR-742-3p, mmu-miR-743b-5p, mmu-miR-758-3p, mmu-miR-759, mmu-miR-760-5p, mmu-miR-764-5p, mmu-miR-7a-1-3p, mmu-miR-7a-2-3p, mmu-miR-7a-5p, mmu-miR-7b-5p, mmu-miR-804, mmu-miR-8103, mmu-miR-876-5p, mmu-miR-881-3p,
mmu-miR-882, mmu-miR-883a-3p, mmu-miR-883a-5p, mmu-miR-883b-3p, mmu-miR-9-5p, mmu-miR-92a-3p, mmu-miR-92b-3p, mmu-miR-96-5p, mmu-miR-98-5p
